Organism: Mus musculus
Source: miEAA, GO Annotations indirect mature

microRNAs (15):
mmu-let-7b-5p, mmu-miR-758-3p, mmu-miR-3110-5p, mmu-miR-17-5p, mmu-miR-9-5p, mmu-miR-541-5p, mmu-miR-696, mmu-miR-149-5p, mmu-miR-1971, mmu-miR-1981-5p, mmu-miR-19b-3p, mmu-miR-324-3p, mmu-miR-5125, mmu-miR-3092-3p, mmu-miR-7b-5p

microRNA set: negative regulation of membrane invagination (GO:1905154)
